Set: MP:0004033 supernumerary teeth
Species: Mus musculus
Database: Enrichr library MGI Mammalian Phenotype 2017
Set type: genes associated with a phenotype

Genes (9):
Crebbp, Edar, Osr2, Rps6ka3, Sostdc1, Sp6, Spry2, Spry4, Tnfsf11
